microRNA set: SREBF1
Species: Homo sapiens
Database: miEAA, miRTarBase mature

microRNAs (55):
- hsa-let-7c-5p
- hsa-let-7e-5p
- hsa-miR-10a-5p
- hsa-miR-10b-5p
- hsa-miR-128-3p
- hsa-miR-149-3p
- hsa-miR-185-5p
- hsa-miR-25-3p
- hsa-miR-3156-3p
- hsa-miR-3177-3p
- hsa-miR-335-5p
- hsa-miR-33a-5p
- hsa-miR-342-3p
- hsa-miR-342-5p
- hsa-miR-378a-3p
- hsa-miR-4271
- hsa-miR-4286
- hsa-miR-4290
- hsa-miR-4301
- hsa-miR-4474-3p
- hsa-miR-4524a-3p
- hsa-miR-4524b-3p
- hsa-miR-4663
- hsa-miR-4664-5p
- hsa-miR-4668-5p
- hsa-miR-4716-3p
- hsa-miR-4725-3p
- hsa-miR-4728-5p
- hsa-miR-4743-5p
- hsa-miR-4796-3p
- hsa-miR-483-3p
- hsa-miR-484
- hsa-miR-495-3p
- hsa-miR-520g-3p
- hsa-miR-520h
- hsa-miR-532-3p
- hsa-miR-5688
- hsa-miR-6069
- hsa-miR-663b
- hsa-miR-671-5p
- hsa-miR-6749-3p
- hsa-miR-6780b-5p
- hsa-miR-6782-5p
- hsa-miR-6783-5p
- hsa-miR-6785-5p
- hsa-miR-6794-5p
- hsa-miR-6883-5p
- hsa-miR-7-1-3p
- hsa-miR-7-2-3p
- hsa-miR-7108-5p
- hsa-miR-7160-5p
- hsa-miR-744-5p
- hsa-miR-8077
- hsa-miR-93-3p
- hsa-miR-95-5p
